# PMC2731733__F5

Organism: Homo sapiens
Source: Harmonizome dataset PFOCR Pathway Figure Associations 2024
Set type: pathway
Association: protein-pathway associations extracted from figures in published literature
Measurement: association by literature curation

Cytoskeletal Remodeling: FAK Signaling pathway is enriched for HeLa and TOV edge hits using PIPA but not node hits using HGA enrichment (Pathway Figure Optical Character Recognition, )

Genes (9):
HRAS GSK3B RHO CDC42 RHOA SHE CAT TRAF3 FARP2

Study: PMC2731733
Link: https://pfocr.wikipathways.org/figures/PMC2731733__F5.html
